Organism: Mus musculus
Source: Gene Ontology annotations
Aspect: molecular function
Evidence codes: EXP inferred from experiment; IEA electronic annotation; ISO sequence orthology; ISS sequence or structural similarity

Genes annotated directly (3):
- Ezh1 (enhancer of zeste 1 polycomb repressive complex 2 subunit): enables, IEA; ISO
- Ezh2 (enhancer of zeste 2 polycomb repressive complex 2 subunit): enables, EXP PMID:16717091; IEA; ISS; ISO
- Nsd3 (nuclear receptor binding SET domain protein 3): enables, ISO

GO term: histone H3K27 trimethyltransferase activity
Catalysis of the reaction: L-lysyl27-[histone H3] + 3 S-adenosyl-L-methionine = 3 H+ + N6,N6,N6-trimethyl-L-lysyl27-[histone H3] + 3 S-adenosyl-L-homocysteine. This reaction is the successive addition of three methyl groups to the unmethylated lysine residue at position 27 of histone H3, producing histone H3K27me3.
Identifier: GO:0140951
Synonyms: histone H3-K27 trimethylase activity; histone H3K27 mono/di/trimethylase activity; histone H3K27 trimethylase activity; histone lysine N-trimethyltransferase activity (H3-K27 specific)
Parent terms: is a histone H3K27 methyltransferase activity
